Organism: Schizosaccharomyces pombe
Source: Gene Ontology annotations
Aspect: cellular component
Evidence codes: IEA electronic annotation

Genes annotated directly (2):
- atg15 (autophagy-associated lipase Atg15): located in, IEA
- aut12 (autophagy associated protein Aut12): located in, IEA

GO term: multivesicular body membrane
The lipid bilayer surrounding a multivesicular body.
Identifier: GO:0032585
Synonyms: multivesicular endosome membrane; MVB membrane; MVE membrane
Parent terms: is a late endosome membrane; part of multivesicular body
